PACHYONYCHIA CONGENITA 3
Homo sapiens, DisGeNET, all sources

UMLS: C3714948
Class: Disease or Syndrome

Score 0.3 or more (1):
- KRT6A (keratin 6A)

Score below 0.1, mostly text-mined (208):
AR, VEGFA, CASP3, BCL2, CLU, GRP, GRPR, IL6, CXCL8, MMP9, ESR1, FOLH1, MAPK1, PTEN, ALOX15B, KLK3, BRCA2, CD44, CTNNB1, EPHB2, ESR2, GJA1, HIF1A, HMOX1, HSPB1,
HSPB2, IGF1, KDR, MDK, MMP2, PLAG1, MAPK8, PROS1, CCL2, TGFB1, TNF, TP53, TNFSF11, TNFSF10, HSPB3, ADIPOQ, NPEPPS, PSAT1, ACO2, PARP1, AKT1, ALPI, ALPP, ANG, ANGPT1,
APRT, ATF3, CCND1, CA1, CALM1, CALM2, CALM3, CAT, RUNX2, CCNA2, CD47, CD69, CD151, CDK2, CDKN1A, CDKN3, CHGA, CNR1, COL11A2, CRK, MAPK14, DAG1, DMP1, DNMT1, DPT,
ATN1, EGFR, ENO1, EPHB4, ERBB2, FBN1, FOXO1, GHRH, GLI2, GPC1, GPX4, GZMB, HGF, HIVEP1, HSPA4, HSPA5, IAPP, IGF2, IL2, INSL3, ITGB3, KLK2, TACSTD2, MBL2, MCL1,
MDM2, MEF2A, MET, MFAP1, MME, PNP, NTS, NTSR1, PAEP, SERPINF1, ABCB1, SERPINA1, PIK3CA, PIK3CB, PIM1, PIK3CD, PIK3CG, PLAU, PLK1, PNN, PPARG, PPP5C, PPT1, PRG2, PRKAA1,
PRKAA2, PRKAB1, MAPK3, MAP2K7, PRL, RELA, RORC, SKI, SOX2, SPP1, SRY, SSAV1, STAT3, SYT1, TAC1, TEP1, TFRC, TM7SF2, HSP90B2P, SCGB1A1, VIM, VIP, NSD2, BTG2, CXCR4,
AIMP2, NR4A3, MIA, SRPX, SOCS1, TNFRSF11A, SLC16A4, SLC16A3, LONP1, GRAP2, ROCK2, BAG3, KDM4A, RIPOR2, THOC1, CASP8AP2, MSLN, CCL26, YAP1, CCT4, AHSA1, NPRL2, B3GNT2, HPSE, TBC1D9,
TFIP11, TNFAIP8, RNF19A, POLDIP2, DKK3, EFEMP2, RRM2B, DHRS7, SLC39A9, MEG3, SMPD3, SULF2, SLC12A9, REXO1, PCGEM1, GORASP1, RTN4R, WNK1, MAGT1, OSCP1, ZFP42, CRTC2, MIR106B, MIR10A, MIR10B,
MIR125A, MIR143, MIR145, MIR200B, MIR223, BLID, MIR449A, LINC01672
